Vibrio parahaemolyticus: curated Gene Ontology annotations
Source: UniProt-GOA
Evidence codes: EXP inferred from experiment

symbiont-mediated suppression of host reactive oxygen species generation (biological process, GO:0141083)
- vopL (WH2 domain-containing protein): involved in, EXP PMID:28640881

cell outer membrane (cellular component, GO:0009279)
- ompK (Outer membrane protein OmpK): located in, EXP PMID:7867914
